TG(16:1(9Z)/24:1(15Z)/22:5(4Z,7Z,10Z,13Z,16Z))
Homo sapiens, Harmonizome dataset HMDB Metabolites of Enzymes

Link: http://www.hmdb.ca/metabolites/HMDB48735
Set type: metabolite
Association: protein-metabolite associations by manual literature curation
Measurement: association by literature curation

Genes (34):
- CETP (cholesteryl ester transfer protein)
- LIPC (lipase C, hepatic type)
- MTTP (microsomal triglyceride transfer protein)
- P4HB (prolyl 4-hydroxylase subunit beta)
- LIPE (lipase E, hormone sensitive type)
- CD36 (CD36 molecule (CD36 blood group))
- APOA5 (apolipoprotein A5)
- PLB1 (phospholipase B1)
- PNLIPRP2 (pancreatic lipase related protein 2 (gene/pseudogene))
- APOB (apolipoprotein B)
- PNPLA3 (patatin like domain 3, 1-acylglycerol-3-phosphate O-acyltransferase)
- MGLL (monoglyceride lipase)
- CEL (carboxyl ester lipase)
- APOC3 (apolipoprotein C3)
- APOA1 (apolipoprotein A1)
- CPT1B (carnitine palmitoyltransferase 1B)
- MOGAT3 (monoacylglycerol O-acyltransferase 3)
- LIPA (lipase A, lysosomal acid type)
- APOA4 (apolipoprotein A4)
- APOE (apolipoprotein E)
- DGAT1 (diacylglycerol O-acyltransferase 1)
- CPT2 (carnitine palmitoyltransferase 2)
- MOGAT2 (monoacylglycerol O-acyltransferase 2)
- PNPLA4 (patatin like domain 4, phospholipase and triacylglycerol lipase)
- CPT1A (carnitine palmitoyltransferase 1A)
- PNLIP (pancreatic lipase)
- CES1 (carboxylesterase 1)
- MOGAT1 (monoacylglycerol O-acyltransferase 1)
- LIPF (lipase F, gastric type)
- DGAT2 (diacylglycerol O-acyltransferase 2)
- SLC27A1 (solute carrier family 27 member 1)
- LIPG (lipase G, endothelial type)
- LPL (lipoprotein lipase)
- PNLIPRP1 (pancreatic lipase related protein 1)
